Organism: Rattus norvegicus
Source: Gene Ontology annotations
Aspect: biological process
Evidence codes: ISO sequence orthology

Genes annotated directly (1):
- Gucy2d (guanylate cyclase 2D): involved in, ISO

GO term: detection of carbon dioxide
The series of events in which a carbon dioxide stimulus is received by a cell and converted into a molecular signal.
Identifier: GO:0003031
Parent terms: is a detection of chemical stimulus
